HUTU-80
Homo sapiens, Harmonizome dataset COSMIC Cell Line Gene Mutation Profiles

Set type: cell line
Association: gene-cell line associations by mutation of gene in cell line
Measurement: gene mutation by data aggregation

Genes (365):
AARS1, ABCC2, ABCG1, ABHD17A, ACSL5, ACSM2A, ACSM5, ADAMTSL2, ADGRA3, ADH6, AIFM2, ALG12, ANKRD12, ANKRD30A, AOX1, APBA3, ARHGEF40, ARMC10, ASIC1, ATMIN, B9D1, BCCIP, BLTP2, BMPR2, CAB39,
CABS1, CACNG5, CAD, CALB2, CARD14, CCDC102B, CCL4L1, CENPF, CENPM, CEP120, CEP170, CEP192, CERS4, CHL1, CIB3, CLCN4, CLDND2, CLEC1B, CLGN, CLIP4, CLN3, CMYA5, CNTN6, COL4A1, COL4A2,
COQ7, COX6A1P2, CRAT, CREBBP, CSMD3, CT62, CTNNA2, CTNNB1, CTRC, CTSW, CTU2, CUBN, CYBRD1, DAPK2, DCAF11, DDX12P, DDX27, DENND2D, DENND6B, DGAT2, DMBT1, DMRTA1, DNAH3, DNAH8, DNAJA1P5,
DNMBP, DOCK9, DPEP2, DPP6, EFHC1, ELL, ELMO1, ELSPBP1, EPB41L4A, EPS8L3, ERBB2, ESRP1, EVC2, EXD3, EYA2, FAM153B, FAM180A, FAM182B, FAM234A, FAT3, FHDC1, FIBCD1, FLG2, FOXC1, FREM1,
FREM2, FREM3, G3BP1, GABBR1, GARIN1B, GEN1, GFI1B, GFRA2, GGNBP1, GLG1, GOLGA4, GPR161, GPSM1, GREB1L, GRIK3, GRM1, GRM3, GTF3C4, GYPB, H3C13, HAND1, HDAC7, HEATR4, HELZ2, HERPUD2,
HIVEP2, HK3, HLA-A, HLA-DRB1, HMGN1, HTR3E, IARS1, IFNA10, IFNL1, IFNL3, IFT88, IGSF3, IL12B, INHA, IRF2BP2, ISM2, ITGA3, ITGAM, ITIH4, KATNIP, KCNJ1, KCNJ12, KCNMA1, KCNQ1, KCNT1,
KIAA1143, KIAA1671, KIF26A, KIR2DL4, KLHL30, KRTAP10-1, KRTAP9-7, LAMA5, LAMC3, LETM1, LILRA4, LMF2, LMTK2, LRRK2, LRRN4, MACF1, MACROD1, MAGEA8, MATN2, MDGA1, MGAT5B, MIEF1, MKRN1, MLKL, MPZ,
MRM2, MROH1, MRPL38, MUC1, MUC12, MUC17, MUC19, MUC4, MUS81, MUSTN1, MYCBPAP, MYH2, MYT1L, NAALADL2, NAE1, NANS, NBPF10, NBPF4, NCAPD2, NCKAP5L, NDST1, NDUFB4, NEB, NEFH, NEK3,
NEURL4, NFE2L3, NID2, NIN, NLRP1, NLRP4, NME5, NOCT, NOTUM, NRXN1, NTN4, NTRK1, OPRPN, OR10AG1, OR10G7, OR51H1, OR6P1, OR7E24, OR8B2, ORM2, OVGP1, PCDHA6, PCLO, PCMTD1, PCSK6,
PDCD7, PDE4DIP, PDE5A, PDZD2, PECR, PHRF1, PI4KA, PIEZO1, PIF1, PIK3C2G, PLCD1, PLCL1, PLEKHA6, PLSCR4, PNPLA6, PODXL2, POGK, POM121, POM121C, POTEG, POTEJ, PPFIA2, PPIP5K1, PPP2R1B, PPP2R5D,
PRAM1, PRB2, PROKR2, PRRC2C, PTPN5, PTPRC, PYGM, RABEP2, RAD17, RAF1, RAPGEFL1, RBM19, RBMX, REEP1, RGPD3, RNF213, RNFT2, RPL13A, RPL3, RTTN, SACK1E, SALL4, SART1, SCN3A, SEC22C,
SERGEF, SGCD, SH3RF3, SHROOM2, SLC13A3, SLC39A9, SLC5A3, SLC6A9, SLC7A13, SLCO1B3, SMARCA4, SMTNL1, SNX29P2, SOX5, SP100, SPATA16, SPEG, SPINK13, SRSF10, SSBP4, SSUH2, ST7L, STEAP2, STK38, STUB1,
STXBP5, SUSD6, SYCN, SYNE1, SYT9, TAF1A, TAF1L, TBC1D1, TBC1D30, TCAF2, TCF20, TCF25, TECPR1, TESC, THADA, TINF2, TMC5, TMC8, TMEM109, TMEM132D, TMEM168, TMEM59L, TMF1, TNRC6A, TOGARAM1,
TOGARAM2, TSC1, TSGA10IP, TTC29, TTN, TUBB8, TXNDC2, UBAP2L, UBE2O, UGGT2, UNC79, USP2, USP7, UTRN, VIRMA, VLDLR, VPS8, VWF, WDR36, WFDC8, WIZ, WT1, XRN1, YTHDF2, ZBTB22,
ZDHHC15, ZDHHC8, ZNF276, ZNF346, ZNF384, ZNF407, ZNF66, ZNF676, ZNF708, ZNF730, ZNF737, ZNF785, ZNF799, ZNF84, ZNG1A
